microRNA set: AKTIP
Species: Homo sapiens
Database: miEAA, miRTarBase mature

microRNAs (9):
- hsa-miR-106b-5p
- hsa-miR-17-5p
- hsa-miR-20a-5p
- hsa-miR-20b-5p
- hsa-miR-519d-3p
- hsa-miR-541-5p
- hsa-miR-615-3p
- hsa-miR-629-5p
- hsa-miR-93-5p
